# cytoplasmic translational initiation (GO:0002183)

Organism: Drosophila melanogaster
Source: FlyEnrichr library GO Biological Process 2018
Set type: genes annotated to a Gene Ontology biological process

Genes (13):
CG11726, DENR, eIF1, eIF2beta, eIF2D, eIF2gamma, eIF3a, eIF3m, eIF4B, eIF4E1, eIF4H1, eIF4H2, MCTS1
